umbilical cord
Mus musculus, Alliance of Genome Resources curated wild-type expression

Identifier: EMAPA:26115
Parent terms: part of extraembryonic component
Child terms with annotated genes: physiological umbilical hernia (65); umbilical cord mesenchyme (4); vitelline duct (4); Wharton's jelly (1)
Aspect: anatomical structure

Genes expressed here (34):
- Col5a3 (collagen, type V, alpha 3): (TS24, immunohistochemistry) PMID:15908193; (TS24, RNA in situ) PMID:15908193
- Mthfd1l (methylenetetrahydrofolate dehydrogenase (NADP+ dependent) 1-like): (TS20, RNA in situ) PMID:19948730; (TS21, RNA in situ) PMID:19948730
- Pkd2 (polycystin 2, transient receptor potential cation channel): (TS20, RNA in situ) PMID:10781953
- Adgrg6 (adhesion G protein-coupled receptor G6): (TS20, knock-in reporter) PMID:31215653
- Jund (jun D proto-oncogene, AP-1 transcription factor subunit): (TS24, RNA in situ) PMID:7700631
- S100a4 (S100 calcium binding protein A4): (TS13, RNA in situ) PMID:7615639
- Parm1 (prostate androgen-regulated mucin-like protein 1): (TS17, RNA in situ) PMID:22766399
- Sox9 (SRY (sex determining region Y)-box 9): (TS20, RNA in situ) PMID:9119111; (TS19, RNA in situ) PMID:9119111
- Ccn5 (cellular communication network factor 5): (TS22, RT-PCR) PMID:18481203
- Col5a1 (collagen, type V, alpha 1): (TS24, RNA in situ) PMID:17024418
- Cacna1d (calcium channel, voltage-dependent, L type, alpha 1D subunit): (TS24, RNA in situ) PMID:19959638; (TS20, RNA in situ) PMID:19959638; 1 more
- Ezr (ezrin): (TS15, RNA in situ) PMID:15465499
- Samd1 (sterile alpha motif domain containing 1): (TS24, RT-PCR) PMID:36810619; (TS26, RT-PCR) PMID:36810619
- Col23a1 (collagen, type XXIII, alpha 1): (TS22, RNA in situ) PMID:16728390
- Tbx4 (T-box 4): (TS17, RNA in situ) PMID:21932311; (TS15, RNA in situ) PMID:21932311
- Rest (RE1-silencing transcription factor): (TS21, RNA in situ) PMID:7871435
- Grb10 (growth factor receptor bound protein 10): (TS25, knock-in reporter) PMID:19833122
- Plac1 (placental specific protein 1): (TS17, RNA in situ) PMID:29055961; (TS21, RNA in situ) PMID:29055961; 1 more
- Ostf1 (osteoclast stimulating factor 1): (TS22, knock-in reporter) PMID:28936620
- Myh11 (myosin, heavy polypeptide 11, smooth muscle): (TS19, knock-in reporter) PMID:33356387; (TS17, knock-in reporter) PMID:33356387
- Agtr2 (angiotensin II receptor, type 2): (TS20, RT-PCR) PMID:24288149; (TS21, RT-PCR) PMID:24288149
- Cib2 (calcium and integrin binding family member 2): (TS20, knock-in reporter) PMID:28663585
- Zbtb7a (zinc finger and BTB domain containing 7a): (TS16, RNA in situ) PMID:9927193
- Isl1 (ISL1 transcription factor, LIM/homeodomain): (TS15, knock-in reporter) PMID:23906961; (TS19, knock-in reporter) PMID:23906961; 2 more
- Nat2 (N-acetyltransferase 2 (arylamine N-acetyltransferase)): (TS20, knock-in reporter) PMID:12815365
- Fosl2 (fos-like antigen 2): (TS24, RNA in situ) PMID:7700631
- Runx1 (runt related transcription factor 1): (TS25, knock-in reporter) PMID:10226014
- Ccnd2 (cyclin D2): (TS21, RNA in situ) PMID:18311721
- Postn (periostin, osteoblast specific factor): (TS15, RNA in situ) PMID:22966238
- Ceacam1 (CEA cell adhesion molecule 1): (TS20, RNA in situ) PMID:2133556; (TS19, northern) PMID:2133556
- Col1a2 (collagen, type I, alpha 2): (TS21, RNA in situ) PMID:8785585; (TS20, RNA in situ) PMID:8785585
- Kdr (kinase insert domain protein receptor): (TS20, RNA in situ) PMID:8356051
- Mtus1 (mitochondrial tumor suppressor 1): (TS21, RT-PCR) PMID:24288149; (TS20, RT-PCR) PMID:24288149
- Col1a1 (collagen, type I, alpha 1): (TS21, RNA in situ) PMID:8785585; (TS20, RNA in situ) PMID:8785585

Further genes annotated to more specific terms (71):
Col18a1, Cxcl12, Arl8b, Mid2, Nat10, Pgap2, Cyp3a11, Gdnf, Ly6a, Zfp451, Plpp3, Igf2bp1, Pgk1, Me2, Bax, Atp1b1, Cdh1, Alx4, Tnnc1, Eif2b1, Oprk1, Wnt5a, Zeb2, Eln, Cse1l,
Erc2, Slc25a39, Thy1, Enpep, Serpinb1b, Tspan13, Lpar2, Tspan5, Akr1c6, Pkd1, Fap, Ptprk, Paral1, Gpx7, Rnf128, Mapk13, Acsm3, Foxd2, Kit, Crim1, Rab3d, Gtf2ird1, Flrt3, Acta2, Atp6v1b1,
Hoxc10, Lypd3, Fzd6, Prss23, Cryab, Krt5, Rai14, Mdk, Heatr1, Nrn1, Cdx2, Fzd4, Pdgfrl, Amer1, Psmd12, Kpna1, Fzd8, Trp53, Wnt16, Nutf2, Zbtb7b
